Phenotype: metal resistance: increased (copper(II) nitrate)
Species: Saccharomyces cerevisiae S288C
Database: Saccharomyces Genome Database phenotype annotations
Parent terms: is a metal resistance: increased

Genes whose perturbation gives this phenotype (5):
- ISU1 (iron-binding protein ISU1): overexpression, classical genetics PMID:28867595
- YFH1 (ferroxidase): overexpression, classical genetics PMID:28867595
- SOD2 (superoxide dismutase SOD2): null, classical genetics, slight increase in Cu resistance relative to wildtype PMID:19202110
- AFT1 (DNA-binding transcription factor AFT1): activation, classical genetics PMID:19202110
- YAH1 (adrenodoxin): overexpression, classical genetics PMID:28867595
